Organism: Homo sapiens
Source: Enrichr library BioPlanet 2019
Set type: genes taking part in a curated pathway
Resource: https://tripod.nih.gov/bioplanet/

Genes (16):
- CD40 (CD40 molecule)
- CD40LG (CD40 ligand)
- CHUK (component of inhibitor of nuclear factor kappa B kinase complex)
- DUSP1 (dual specificity phosphatase 1)
- ELP1 (elongator acetyltransferase complex subunit 1)
- IKBKB (inhibitor of nuclear factor kappa B kinase subunit beta)
- IKBKG (inhibitor of nuclear factor kappa B kinase regulatory subunit gamma)
- MAP3K1 (mitogen-activated protein kinase kinase kinase 1)
- MAP3K14 (mitogen-activated protein kinase kinase kinase 14)
- MAP4K4 (mitogen-activated protein kinase kinase kinase kinase 4)
- NFKB1 (nuclear factor kappa B subunit 1)
- NFKBIA (NFKB inhibitor alpha)
- RELA (RELA proto-oncogene, NF-kB subunit)
- TNFAIP3 (TNF alpha induced protein 3)
- TRAF3 (TNF receptor associated factor 3)
- TRAF6 (TNF receptor associated factor 6)

Set: CD40L signaling pathway
